congenital hypomyelinating neuropathy 3
Drosophila melanogaster, Alliance of Genome Resources disease annotations

A congenital hypomyelinating neuropathy characterized by polyhydramnios, severe hypotonia, profoundly impaired psychomotor development, severely decreased nerve conduction properties, hypomyelination, and cerebral and cerebellar atrophy that has material basis in homozygous or compound heterozygous mutation in the CNTNAP1 gene on chromosome 17q21. Contractures may also manifest.

Identifier: DOID:0070680
Synonyms: CHN3
Parent terms: is a autosomal recessive disease; is a congenital hypomyelinating neuropathy
Evidence codes: IEA electronic annotation

Associated genes (1):
- Nrx-IV (Neurexin IV): implicated via orthology, IEA based on CNTNAP1 (Hsa)
